Organism: Macaca mulatta
Source: Gene Ontology annotations
Aspect: biological process
Evidence codes: IEA electronic annotation

Genes annotated directly: involved in, IEA (5):
OSBPL10, OSBPL11, OSBPL9, VAPA, VAPB

GO term: phospholipid transfer to membrane
The transfer of a phospholipid from its site of synthesis to the plasma membrane.
Identifier: GO:0006649
Parent terms: is a phospholipid transport; part of membrane organization
